Organism: Homo sapiens
Source: DSigDB
Evidence: Therapeutic Target Database

Inhibitor (6):
ABL1, ABL2, LCK, PTK6, RIPK2, SRC

Drug s (1):
CRP

Compound: 172889-27-9
